Organism: Homo sapiens
Source: miEAA, GO Annotations mature

microRNAs (309):
hsa-let-7a-5p, hsa-let-7b-5p, hsa-let-7c-3p, hsa-let-7c-5p, hsa-let-7e-5p, hsa-let-7f-1-3p, hsa-let-7f-5p, hsa-let-7g-5p, hsa-let-7i-5p, hsa-miR-1-3p, hsa-miR-101-3p, hsa-miR-103a-3p, hsa-miR-105-5p, hsa-miR-106a-5p, hsa-miR-106b-5p, hsa-miR-107, hsa-miR-10a-5p, hsa-miR-10b-5p, hsa-miR-1207-5p, hsa-miR-1224-5p, hsa-miR-1246, hsa-miR-125a-5p, hsa-miR-125b-1-3p, hsa-miR-125b-5p, hsa-miR-126-3p,
hsa-miR-126-5p, hsa-miR-127-5p, hsa-miR-1277-3p, hsa-miR-128-3p, hsa-miR-129-5p, hsa-miR-1298-5p, hsa-miR-130a-3p, hsa-miR-130b-3p, hsa-miR-132-3p, hsa-miR-132-5p, hsa-miR-133a-3p, hsa-miR-133b, hsa-miR-134-5p, hsa-miR-135a-3p, hsa-miR-135a-5p, hsa-miR-135b-5p, hsa-miR-136-5p, hsa-miR-137-3p, hsa-miR-138-5p, hsa-miR-139-5p, hsa-miR-140-5p, hsa-miR-141-3p, hsa-miR-142-3p, hsa-miR-142-5p, hsa-miR-143-3p,
hsa-miR-144-3p, hsa-miR-145-3p, hsa-miR-145-5p, hsa-miR-146a-5p, hsa-miR-146b-5p, hsa-miR-147a, hsa-miR-148a-3p, hsa-miR-148b-3p, hsa-miR-148b-5p, hsa-miR-149-3p, hsa-miR-149-5p, hsa-miR-150-5p, hsa-miR-152-3p, hsa-miR-153-3p, hsa-miR-154-5p, hsa-miR-155-5p, hsa-miR-15a-3p, hsa-miR-15a-5p, hsa-miR-15b-5p, hsa-miR-16-5p, hsa-miR-17-5p, hsa-miR-181a-5p, hsa-miR-181b-3p, hsa-miR-181b-5p, hsa-miR-181c-5p,
hsa-miR-181d-5p, hsa-miR-182-5p, hsa-miR-183-5p, hsa-miR-185-3p, hsa-miR-185-5p, hsa-miR-186-5p, hsa-miR-187-3p, hsa-miR-188-3p, hsa-miR-188-5p, hsa-miR-18a-5p, hsa-miR-18b-5p, hsa-miR-1908-5p, hsa-miR-191-5p, hsa-miR-192-5p, hsa-miR-193a-3p, hsa-miR-193b-3p, hsa-miR-194-5p, hsa-miR-195-5p, hsa-miR-196a-5p, hsa-miR-197-3p, hsa-miR-198, hsa-miR-199a-3p, hsa-miR-199a-5p, hsa-miR-199b-3p, hsa-miR-199b-5p,
hsa-miR-19a-3p, hsa-miR-19b-3p, hsa-miR-200a-3p, hsa-miR-200b-3p, hsa-miR-200c-3p, hsa-miR-200c-5p, hsa-miR-203a-3p, hsa-miR-204-5p, hsa-miR-205-3p, hsa-miR-205-5p, hsa-miR-206, hsa-miR-208a-3p, hsa-miR-208b-3p, hsa-miR-20a-5p, hsa-miR-20b-5p, hsa-miR-21-3p, hsa-miR-21-5p, hsa-miR-210-3p, hsa-miR-210-5p, hsa-miR-212-3p, hsa-miR-214-3p, hsa-miR-215-5p, hsa-miR-217-5p, hsa-miR-218-5p, hsa-miR-219a-5p,
hsa-miR-22-3p, hsa-miR-221-3p, hsa-miR-221-5p, hsa-miR-222-3p, hsa-miR-223-3p, hsa-miR-224-5p, hsa-miR-2355-5p, hsa-miR-23a-3p, hsa-miR-24-3p, hsa-miR-25-3p, hsa-miR-25-5p, hsa-miR-26a-5p, hsa-miR-26b-5p, hsa-miR-27a-3p, hsa-miR-27a-5p, hsa-miR-27b-3p, hsa-miR-27b-5p, hsa-miR-28-5p, hsa-miR-296-3p, hsa-miR-296-5p, hsa-miR-298, hsa-miR-29a-3p, hsa-miR-29b-3p, hsa-miR-29c-3p, hsa-miR-29c-5p,
hsa-miR-301a-3p, hsa-miR-301b-3p, hsa-miR-302a-3p, hsa-miR-302c-3p, hsa-miR-302d-3p, hsa-miR-30a-3p, hsa-miR-30a-5p, hsa-miR-30b-5p, hsa-miR-30c-2-3p, hsa-miR-30c-5p, hsa-miR-30d-5p, hsa-miR-30e-5p, hsa-miR-31-5p, hsa-miR-3148, hsa-miR-3173-3p, hsa-miR-32-3p, hsa-miR-320a-3p, hsa-miR-323a-3p, hsa-miR-326, hsa-miR-328-3p, hsa-miR-329-3p, hsa-miR-330-3p, hsa-miR-331-5p, hsa-miR-335-5p, hsa-miR-338-3p,
hsa-miR-338-5p, hsa-miR-339-5p, hsa-miR-33a-5p, hsa-miR-33b-5p, hsa-miR-342-5p, hsa-miR-34a-5p, hsa-miR-34b-3p, hsa-miR-34b-5p, hsa-miR-34c-3p, hsa-miR-34c-5p, hsa-miR-361-3p, hsa-miR-361-5p, hsa-miR-3619-5p, hsa-miR-362-3p, hsa-miR-363-3p, hsa-miR-365a-3p, hsa-miR-365b-3p, hsa-miR-3661, hsa-miR-371a-3p, hsa-miR-372-3p, hsa-miR-373-3p, hsa-miR-374a-5p, hsa-miR-374b-5p, hsa-miR-378a-3p, hsa-miR-378a-5p,
hsa-miR-383-5p, hsa-miR-384, hsa-miR-3909, hsa-miR-409-3p, hsa-miR-410-3p, hsa-miR-411-5p, hsa-miR-423-3p, hsa-miR-424-5p, hsa-miR-425-5p, hsa-miR-429, hsa-miR-448, hsa-miR-449a, hsa-miR-451a, hsa-miR-455-3p, hsa-miR-455-5p, hsa-miR-4632-3p, hsa-miR-4686, hsa-miR-483-3p, hsa-miR-483-5p, hsa-miR-485-5p, hsa-miR-486-3p, hsa-miR-487b-3p, hsa-miR-488-3p, hsa-miR-491-3p, hsa-miR-491-5p,
hsa-miR-492, hsa-miR-493-3p, hsa-miR-494-3p, hsa-miR-495-3p, hsa-miR-497-5p, hsa-miR-498-5p, hsa-miR-499a-3p, hsa-miR-499a-5p, hsa-miR-501-5p, hsa-miR-503-5p, hsa-miR-504-5p, hsa-miR-505-3p, hsa-miR-506-3p, hsa-miR-508-3p, hsa-miR-508-5p, hsa-miR-509-3p, hsa-miR-511-5p, hsa-miR-514a-3p, hsa-miR-515-3p, hsa-miR-515-5p, hsa-miR-518a-5p, hsa-miR-518b, hsa-miR-518c-3p, hsa-miR-518d-5p, hsa-miR-519b-3p,
hsa-miR-519d-3p, hsa-miR-519e-3p, hsa-miR-520a-3p, hsa-miR-520b-3p, hsa-miR-520c-3p, hsa-miR-520c-5p, hsa-miR-520d-3p, hsa-miR-520d-5p, hsa-miR-520h, hsa-miR-526a-5p, hsa-miR-527, hsa-miR-543, hsa-miR-548c-3p, hsa-miR-548d-5p, hsa-miR-548p, hsa-miR-551a, hsa-miR-552-5p, hsa-miR-5588-3p, hsa-miR-572, hsa-miR-573, hsa-miR-582-5p, hsa-miR-588, hsa-miR-590-3p, hsa-miR-590-5p, hsa-miR-595,
hsa-miR-613, hsa-miR-638, hsa-miR-639, hsa-miR-640, hsa-miR-644a, hsa-miR-650, hsa-miR-654-3p, hsa-miR-657, hsa-miR-661, hsa-miR-663a, hsa-miR-665, hsa-miR-675-5p, hsa-miR-6869-5p, hsa-miR-708-5p, hsa-miR-711, hsa-miR-758-3p, hsa-miR-766-3p, hsa-miR-767-5p, hsa-miR-769-5p, hsa-miR-873-5p, hsa-miR-876-3p, hsa-miR-892b, hsa-miR-9-3p, hsa-miR-9-5p, hsa-miR-920,
hsa-miR-92a-1-5p, hsa-miR-92a-3p, hsa-miR-92b-3p, hsa-miR-93-5p, hsa-miR-935, hsa-miR-96-5p, hsa-miR-98-5p, hsa-miR-99a-5p, hsa-miR-99b-3p

microRNA set: miRNA-mediated gene silencing (GO:0035195)
